positive regulation of dephosphorylation (GO:0035306)
Homo sapiens, miEAA, GO Annotations indirect mature

microRNAs (33):
- hsa-miR-124-3p
- hsa-miR-126-3p
- hsa-miR-135a-5p
- hsa-miR-144-5p
- hsa-miR-145-5p
- hsa-miR-1468-3p
- hsa-miR-146a-5p
- hsa-miR-148a-3p
- hsa-miR-148b-3p
- hsa-miR-203a-3p
- hsa-miR-205-5p
- hsa-miR-23b-3p
- hsa-miR-300
- hsa-miR-31-5p
- hsa-miR-335-5p
- hsa-miR-33a-5p
- hsa-miR-33b-5p
- hsa-miR-340-5p
- hsa-miR-34a-5p
- hsa-miR-3688-3p
- hsa-miR-4662a-5p
- hsa-miR-4753-5p
- hsa-miR-506-3p
- hsa-miR-5093
- hsa-miR-548aj-5p
- hsa-miR-548aw
- hsa-miR-548f-5p
- hsa-miR-548g-5p
- hsa-miR-548x-5p
- hsa-miR-584-3p
- hsa-miR-584-5p
- hsa-miR-6507-5p
- hsa-miR-6768-3p
